Gpr165
Mus musculus, miEAA, miRTarBase mature

microRNAs (3):
mmu-miR-2183, mmu-miR-345-3p, mmu-miR-34b-5p
